# GOBP_HOST_MEDIATED_ACTIVATION_OF_VIRAL_TRANSCRIPTION

Organism: Homo sapiens
Source: MSigDB 2026.2.Hs, GO biological process

host-mediated activation of viral transcription

Members (17):
- CCNT1 (cyclin T1)
- CDK9 (cyclin dependent kinase 9)
- CHD1 (chromodomain helicase DNA binding protein 1)
- CTDP1 (CTD phosphatase 1)
- EP300 (EP300 lysine acetyltransferase)
- HPN (hepsin)
- JUN (Jun proto-oncogene, AP-1 transcription factor subunit)
- LEF1 (lymphoid enhancer binding factor 1)
- NUCKS1 (nuclear casein kinase and cyclin dependent kinase substrate 1)
- RRP1B (ribosomal RNA processing 1B)
- SMARCA4 (SWI/SNF related BAF chromatin remodeling complex subunit ATPase 4)
- SMARCB1 (SWI/SNF related BAF chromatin remodeling complex subunit B1)
- SNW1 (SNW domain containing 1)
- SP1 (Sp1 transcription factor)
- TAF11 (TATA-box binding protein associated factor 11)
- TFAP4 (transcription factor AP-4)
- ZNF639 (zinc finger protein 639)

Exact source: GO:0043923
